G10773YW
Homo sapiens, Enrichr library GlyGen Glycosylated Proteins 2022

Set type: proteins carrying a glycan
Resource: https://www.glygen.org/

Genes (64):
- LAMP2 (lysosome associated membrane protein 2)
- ENPP1 (ectonucleotide pyrophosphatase/phosphodiesterase 1)
- PSAP (prosaposin)
- PODXL (podocalyxin like)
- TPSAB1 (tryptase alpha/beta 1)
- KLK3 (kallikrein related peptidase 3)
- ITGAV (integrin subunit alpha V)
- EPO (erythropoietin)
- F11R (F11 receptor)
- TNC (tenascin C)
- MICA (MHC class I polypeptide-related sequence A)
- DSC2 (desmocollin 2)
- PIGR (polymeric immunoglobulin receptor)
- PLXNB2 (plexin B2)
- CTSC (cathepsin C)
- TMEM87A (transmembrane protein 87A)
- KIT (KIT proto-oncogene, receptor tyrosine kinase)
- ATP1B3 (ATPase Na+/K+ transporting subunit beta 3)
- MFGE8 (milk fat globule EGF and factor V/VIII domain containing)
- LAMP1 (lysosome associated membrane protein 1)
- SYPL1 (synaptophysin like 1)
- HSPG2 (heparan sulfate proteoglycan 2)
- CD58 (CD58 molecule)
- TM9SF3 (transmembrane 9 superfamily member 3)
- SORT1 (sortilin 1)
- ALCAM (activated leukocyte cell adhesion molecule)
- AZGP1 (alpha-2-glycoprotein 1, zinc-binding)
- CD63 (CD63 molecule)
- GLG1 (golgi glycoprotein 1)
- TPSB2 (tryptase beta 2)
- GLB1 (galactosidase beta 1)
- JCHAIN (joining chain of multimeric IgA and IgM)
- MUC5B (mucin 5B, oligomeric mucus/gel-forming)
- ADORA1 (adenosine A1 receptor)
- CTSD (cathepsin D)
- EPCAM (epithelial cell adhesion molecule)
- CSN1S1 (casein alpha s1)
- TMEM106B (transmembrane protein 106B)
- MPZL1 (myelin protein zero like 1)
- MXRA5 (matrix remodeling associated 5)
- HLA-DRA (major histocompatibility complex, class II, DR alpha)
- P2RX4 (purinergic receptor P2X 4)
- GGH (gamma-glutamyl hydrolase)
- CD4 (CD4 molecule)
- LTF (lactotransferrin)
- PDIA2 (protein disulfide isomerase family A member 2)
- NCKAP5 (NCK associated protein 5)
- PTGDS (prostaglandin D2 synthase)
- GLMP (glycosylated lysosomal membrane protein)
- IGSF8 (immunoglobulin superfamily member 8)
- CPD (carboxypeptidase D)
- M6PR (mannose-6-phosphate receptor, cation dependent)
- CD47 (CD47 molecule)
- GNS (glucosamine (N-acetyl)-6-sulfatase)
- CPVL (carboxypeptidase vitellogenic like)
- SLC44A2 (solute carrier family 44 member 2 (CTL2 blood group))
- MPZ (myelin protein zero)
- ATP1B1 (ATPase Na+/K+ transporting subunit beta 1)
- SCARB2 (scavenger receptor class B member 2)
- MUC1 (mucin 1, cell surface associated)
- TSPAN3 (tetraspanin 3)
- FAM171A2 (family with sequence similarity 171 member A2)
- SLC3A2 (solute carrier family 3 member 2)
- DPP4 (dipeptidyl peptidase 4)
